X-linked parkinsonism-spasticity syndrome
Rattus norvegicus, Alliance of Genome Resources disease annotations

A movement disease characterized by slowly progressive development of parkinsonian features and variably penetrant spasticity that has material basis in hemizygous mutation in the ATP6AP2 gene on chromosome Xp11.4.

Identifier: DOID:0112105
Synonyms: X-linked parkinsonism with spasticity; XPDS
Parent terms: is a X-linked recessive disease; is a Parkinsonism
Evidence codes: IEA electronic annotation

Associated genes (1):
- Atp6ap2 (ATPase H+ transporting accessory protein 2): implicated via orthology, IEA based on ATP6AP2 (Hsa)
